# SC-1

Organism: Homo sapiens
Source: Harmonizome dataset COSMIC Cell Line Gene Mutation Profiles
Set type: cell line
Association: gene-cell line associations by mutation of gene in cell line
Measurement: gene mutation by data aggregation

A immortal mouse embryo-derived cell line cell that has the characteristics: Embryonal cell line derived from wild mouse. Sensitive to leukemia viruses. (Cell Line Ontology, CLO_0050606)

Genes (262):
CSRP3, RTL1, ZNF862, TENM2, PPP2R2A, ASH1L, CREBL2, IFT88, DGKI, EPPK1, SPATA17, KAZN, PECR, ITGAX, TCF3, MUC5B, ADAMTS18, PDE4DIP, NYAP2, NR2E3, IL34, CCND3, CPT1B, SLC12A7, TRIM49C,
EPYC, DISP1, ABCA6, FMN2, TLR2, DPP9, SIMC1, SYT3, LRP5, PCDHB1, PITX2, TRIP6, BIRC2, DNAAF4, ZNF236, CAPSL, TOGARAM2, KATNIP, MUC5AC, PPWD1, CRYZ, PCDH15, PCDHB14, SENP1, SEC24C,
TENM4, HSPB2, F12, TRPV5, IFT172, PCNT, PGAP6, ROBO3, ASB3, PSG1, PCGF1, TP53, ZSCAN23, BUD13, USP14, KCNH8, CHD8, TGM4, KRT72, CTNNA3, RNPEP, NCF4, OR4K14, CC2D1A, ATP13A3,
ZHX3, P4HA2, EPC1, GRIK1, ENKUR, NPPB, AKR7A2, WDR70, DUSP13B, CKAP5, IARS2, DTHD1, HGSNAT, HYDIN, NEB, FLOT2, CES3, TUBB, CACNA1S, RSPO1, MBTPS1, MTDH, KIAA1671, WDR49, LRCH3,
TMTC4, FGF6, USP43, IL1RAPL2, VAV1, MAPK4, KIF26B, LOC390956, RC3H1, ADAMTSL2, DMBT1, RBM11, WASH4P, REST, ANK2, SERPINB13, NEDD8, CREBBP, EPB41L4A, PCDHB18P, PLSCR5, MUC17, MYO18A, CPEB2, TDG,
CALR3, TMEM63C, ASB18, KLC4, DEK, ANKRD35, SORL1, PLVAP, MYC, SLC6A13, CACNA1H, IGF1R, PRICKLE1, RRP12, FAM193A, PAIP1, MICAL2, CELSR1, GSTCD, VRTN, SPTBN4, CKM, RGS4, SDK1, RAB11FIP1,
COPZ2, INF2, SLX4, MYO1E, CTSG, ANKRD36C, POU2AF1, NUP210, TFR2, HLTF, CAPN1, COL19A1, ZMAT1, VTA1, ZNF696, ENPP3, SRSF12, KMT2D, HMGCR, TRIM46, SYNE1, RNASEL, WWP1, ATP6V1B2, ALKBH5,
ZNF385C, PCDHB10, MVD, MPPED2, MROH7, ADAMTS17, ST8SIA5, TTC24, TET3, JAKMIP1, GTF2F1, TTN, BCL2, TAF8, PCDHGC5, OTOG, IQUB, IBSP, URB1, TSGA10, FAM234B, SMC2, ABCG4, DCUN1D4, RBM46,
ADGRL3, INTS1, SLC5A5, RICTOR, CHD7, MUC4, MAGI3, TNFSF8, MIA3, RPF1, H2AC16, NUDT7, GPATCH2, PRDM12, CHRNG, SAXO2, NT5C3A, MPDZ, PPM1H, PPP1R12B, RP1, PRRC2A, ADAMTS13, CNR2, GRAMD1C,
IL1RAP, FABP12, RTN2, H2BC12, AGER, SIGLEC6, HLA-B, CLIP2, PCDH7, TG, FPR3, EEF1DP1, SH2D4A, MYH2, CATSPERT, DDX60L, AQP7, ITSN1, MMP14, OSBP2, PHF7, PHF13, SERPINA10, LRRIQ1, LIG1,
PLEC, PAQR8, HTR2C, PWWP2B, TSNARE1, MET, DRC11, GRID2, SLC22A15, ARHGAP42, ADGRL2, STYXL2
